Organism: Mus musculus
Source: DoRothEA, low-confidence levels D and E
Confidence scale: A (highest, curated) to E (lowest, predicted from motifs or co-expression)

Confidence E, positive mode of regulation (1035):
2310022B05Rik, 2900026A02Rik, 4833420G17Rik, 4930524B15Rik, Abca2, Abcc5, Abhd1, Abhd12b, Acacb, Acad8, Acsf2, Acsl1, Acss1, Actb, Actrt1, Adam12, Adam21, Adam30, Adamdec1, Adamts18, Adarb2, Adgrg1, Adhfe1, Adprhl1, Adss1,
Afap1, Afap1l1, Aff3, Afm, Agap3, Aggf1, Agmo, Ago1, Agpat1, Agrn, Akirin1, Aldh1l2, Aldh3b2, Aldh3b3, Aldh7a1, Alg14, Alox5ap, Amotl1, Angpt2, Ank2, Ankhd1, Ankk1, Ankrd28, Ankrd34c, Ankrd44,
Ankrd65, Antxr1, Ap1ar, Ap2m1, Ap4s1, Aph1a, Aplf, App, Appl2, Arf6, Arglu1, Arhgap17, Arhgap42, Arhgef10l, Arhgef2, Arid5b, Ark2c, Arl4c, Armh3, Arnt2, Arpp21, Arrdc3, Artn, Arxes1, Arxes2,
Asb5, Ascc1, Asph, Atad5, Atm, Atp10b, Atp2c1, AU040320, Auts2, AW551984, Axin2, AY761185, B020011L13Rik, B3galnt2, Bahd1, Basp1, Baz2a, Bbox1, BC016579, Bckdk, Bfsp1, Blnk, Bmal2, Bmf, Bmx,
Brsk2, Bsnd, Btg1, C1ra, C1rb, C2, C7, Ca13, Cachd1, Cacnb3, Calb1, Calhm6, Calm4, Calm5, Capg, Cblb, Ccdc154, Ccdc171, Ccdc30, Ccdc88b, Ccl12, Ccl8, Ccm2l, Ccr1, Ccr1l1,
Cd200, Cd200r1, Cd200r2, Cd200r3, Cd200r4, Cd36, Cd40lg, Cd44, Cdh11, Cdh23, Cdk12, Cdk5r1, Cdkn1a, Cdyl, Ceacam1, Ceacam10, Ceacam2, Cecr2, Cep170, Cfap43, Cfap65, Cfap69, Cfap90, Cflar, Chaf1b,
Chn2, Chodl, Chsy1, Ciao3, Clcc1, Cldn11, Clec16a, Clic1, Cmtm5, Cnksr3, Cnot6, Cnr1, Cntrl, Col15a1, Col19a1, Col1a2, Col28a1, Col5a2, Cops7b, Coq8b, Cox20, Cox6a1, Coxfa4l2, Cp, Cpa2,
Cpne9, Cpz, Crhr1, Cript, Cripto, Crybg2, Cryga, Crym, Cst11, Ctcfl, Ctu1, Cuedc1, Cwc25, Cxcl16, Cybc1, Cyp17a1, Cyp4b1, Cyp4f18, Cyp4x1, Dab2, Dact1, Dbn1, Dcaf10, Dclk2, Ddx39a,
Ddx46, Defa17, Defa2, Defa20, Defa21, Defa22, Defa23, Defa24, Defa25, Defa26, Defa27, Defa28, Defa29, Defa3, Defa30, Defa31, Defa32, Defa33, Defa34, Defa35, Defa36, Defa37, Defa38, Defa39, Defa40,
Defa41, Defa42, Defa43, Defa5, Dennd2b, Dennd3, Dennd5a, Dhx57, Dhx9, Dicer1, Dido1, Dip2a, Dlat, Dlg1, Dlgap1, Dmac2l, Dmd, Dmxl2, Dnaaf4, Dnhd1, Dnmbp, Dock10, Dpm2, Dpy30, Dsg4,
Dst, Dync2li1, Dynll2, Dyrk2, Dyrk3, Dzank1, E2f7, Ears2, Ebag9, Edc4, Eef1akmt3, Eeig2, Efcab5, Efna1, Egfl6, Ehmt2, Eid1, Eid2, Eif4e3, Eif4ebp2, Eif4g2, Elapor1, Elavl4, Elk3, Elmo2,
Eml4, Enoph1, Enpp2, Epb41l2, Epha10, Ephb1, Eps8, Erbb3, Ermn, Esm1, Esyt2, Exph5, Ezh1, F11r, Fabp6, Fam107b, Fam171b, Fam217a, Fam240a, Fam3c, Fap, Fas, Fblim1, Fga, Fgf8,
Fhad1, Fkbp5, Fmn2, Fnbp1l, Fndc1, Frmd6, Fsip1, Gab2, Gabrr3, Gadd45a, Gak, Garin4, Gas2, Gatad2a, Gca, Gcnt1, Gcnt2, Gdf15, Gemin6, Gga1, Gga3, Ggcx, Gja6, Glb1l3, Gli3,
Glis3, Gmfb, Gna13, Gng2, Gng8, Golgb1, Gp5, Gpc2, Gphb5, Gphr, Gpr137b, Gpr176, Gpr18, Gpr35, Gpr68, Gpx4, Greb1, Grhl2, Gstm1, Gstm2, Gstm3, Gstm6, Gsx2, Gtf2f2, Gtf2h5,
Gtf2ird1, Gucy2f, Gyg1, H2-Ob, H6pd, Hace1, Hba-x, Hdac4, Hdac8, Heph, Hhipl1, Hif3a, Higd1c, Hipk3, Hmgcr, Hnrnpdl, Hnrnpk, Homer3, Hoxa13, Hr, Hrh1, Hs3st3b1, Hsd11b1, Hsp90ab1, Hspa4l,
Htra4, Hyls1, Icosl, Idua, Ier3, Ier5l, Ifi44, Ifna1, Ifna11, Ifna12, Ifna13, Ifna14, Ifna15, Ifna16, Ifna2, Ifna4, Ifna5, Ifna6, Ifna7, Ifna9, Ifnab, Ifnar1, Ifrd1, Ift122, Igf1r,
Igf2bp2, Igsf6, Il13ra1, Il1rapl1, Il25, Il4ra, Il5ra, Immt, Ing1, Inpp5d, Insrr, Ints4, Ip6k3, Iqgap2, Irag1, Itfg1, Itga2, Itga7, Itgb1, Itgb8, Itgbl1, Itsn2, Kazn, Kcnh8, Kcnip4,
Kcnj2, Kcnn1, Kdm5b, Kif21b, Kif26b, Kif2a, Kif5c, Klf15, Klf7, Klhl5, Klk1, Klk1b1, Klk1b11, Klk1b16, Klk1b21, Klk1b22, Klk1b24, Klk1b26, Klk1b27, Klk1b3, Klk1b4, Klk1b5, Klk1b8, Klk1b9, Kmt2a,
Kmt5b, Krtap11-1, Krtap24-1, Krtdap, L3mbtl1, Lama5, Larp1b, Ldlr, Lhfpl2, Lif, Lin7a, Lipa, Lipg, Lmbr1l, Lmna, Lmo4, Lox, Lpcat1, Lpcat2, Lpin2, Lrrc45, Lrrc8b, Lrrd1, Lrriq1, Lrtm1,
Lsmem1, Lsmem2, Lxn, Ly6g5c, Lzts2, Macroh2a2, Mafb, Mak, Maoa, Map2k4, Map3k11, Map3k5, Map4k4, Marcks, Marcksl1, Mark3, Maskbp3, Mbip, Mbnl2, Mbtd1, Mcrip1, Mdk, Mecom, Mef2a, Mef2c,
Memo1, Mepe, Met, Mex3a, Mex3b, Mex3d, Mfap2, Mfap5, Mgat5, Micos10, Micu1, Mink1, Minpp1, Mlf2, Mmp11, Mmp14, Mms19, Mos, Moxd1, Mpg, Mphosph6, Mpnd, Mpped2, Mpv17, Mroh9,
Mrpl47, Mrps31, Ms4a5, Ms4a6b, Ms4a6c, Ms4a6d, Msantd2, Msantd3, Msc, Msi1, Msl1, Mtcl1, Mthfr, Mtmr1, Mtmr6, Mtmr7, Muc15, Mxra8, Mycbp2, Mycn, Myf6, Myl10, Myl3, Mylk, Mylk4,
Myo1a, Myo1b, Myo1e, Myo6, Myo7b, Myo9a, Myt1, Naa40, Nav1, Ncald, Ncam1, Ndrg2, Ndufb5, Ndufv3, Nek2, Nelfcd, Nexn, Nfatc3, Nfe2, Nfia, Nfib, Nfkbie, Nhsl3, Nkapl, Nkx3-1,
Nod2, Nono, Nox4, Nphp4, Nrep, Nsmce4a, Nt5c, Nts, Nup107, Nup35, Obscn, Ociad2, Odad2, Oit3, Olig1, Opalin, Opn4, Opn5, Or10ag2, Or10ag54, Or10ag55, Or10ag56, Or10ag57, Or10am5, Or10q1,
Or10q12, Or10q1b, Or11h4, Or11h4b, Or12d17, Or1q1, Or2d2, Or2d2b, Or2l5, Or4c3, Or4l1, Or4l15, Or4p4, Or51b4, Or51g1, Or6a2, Otx2, Ovol1, P2ry12, P2ry6, P4ha2, Pak6, Pam, Pamr1, Papolg,
Patj, Pbx1, Pcca, Pcdha11, Pcdha4, Pcdhgb1, Pclo, Pcsk2, Pdcd1lg2, Pde4c, Pdia4, Pdia5, Pdpn, Pdzk1ip1, Perp, Pes1, Pex11g, Pex14, Pex5l, Pglyrp2, Pgm2l1, Phactr3, Phax, Phex, Phf10,
Phf19, Phldb2, Phlpp2, Phtf2, Pidd1, Pigv, Pkd1l1, Pkd2l1, Pkm, Pla2g4f, Pla2r1, Plac1, Plau, Plcb4, Plcg1, Plcz1, Plekha1, Plekha7, Plk2, Plod2, Plpp5, Plpp7, Plppr4, Plrg1, Plxdc2,
Plxnb1, Pm20d2, Pmpca, Pnpla8, Pnpt1, Podxl, Ppp1r14b, Ppp1r14d, Ppp1r35, Ppp2r5a, Ppp2r5d, Prdm10, Prg2, Prg3, Prmt7, Prok2, Proser2, Prox1, Prpf18, Prpf3, Prr29, Prr5l, Prss12, Psd3, Psma1,
Psmc5, Psmd2, Ptbp3, Ptma, Ptov1, Ptpn12, Ptpn2, Pttg1ip, Pyroxd2, Rab7, Rabgap1l, Rai14, Ranbp17, Rap2b, Rasa4, Rasal3, Rasgrf1, Rasgrp3, Rb1cc1, Rbbp9, Rccd1, Rcn3, Repin1, Rexo5, Rgs22,
Rhag, Rhbdf1, Rhoj, Ric3, Rin2, Ripor1, Rmi1, Rnf216, Rnf25, Rnf38, Rnf6, Rp1, Rpgrip1, Rpl36al, Rps6kc1, Rrs1, Rsl1, Rtl6, Rubcn, Rubcnl, Runx1, Runx1t1, Ryr2, S100a10, S100a16,
Sac3d1, Sall4, Samd13, Samd5, Sat1, Sc5d, Scin, Sclt1, Scn10a, Scrn1, Sdc1, Sdc3, Selenoo, Sema7a, Septin2, Serinc5, Serpine2, Serpinh1, Sesn3, Setdb2, Sfpq, Sft2d2, Sft2d3, Sfxn5, Sgcb,
Sgcd, Sh3bp2, Shank1, Shb, Shc4, Shisal2a, Shq1, Shroom1, Siglece, Sil1, Sin3b, Sinhcaf, Slc10a5, Slc13a1, Slc1a6, Slc24a1, Slc25a22, Slc25a44, Slc27a2, Slc2a7, Slc30a8, Slc35f2, Slc36a1, Slc38a1, Slc38a5,
Slc39a8, Slc41a3, Slc43a3, Slc44a1, Slc68a1, Slc6a12, Slc6a9, Slc9a4, Slc9b2, Slco1b2, Slco5a1, Slfn1, Slfn2, Slfn3, Slfn4, Slit3, Smad3, Smarca4, Smarcc1, Smo, Sms, Snapc1, Snapc1l, Snrnp70, Snx13,
Snx18, Sofu1, Sorbs1, Sox5, Sp8, Sparcl1, Spata13, Spata31d1a, Spata31d1b, Spata31d1c, Spata31d1d, Spata31g1, Spef2, Sphk1, Spint1, Spmip3, Spocd1, Spred1, Srgap1, Srprb, Ssh1, St3gal4, Stap2, Stard13, Stk36,
Stk4, Stmn1, Stmn3, Styxl1, Sufu, Syn3, Synj2bp, Sytl2, Taar2, Tab2, Tada3, Tanc2, Tbc1d22b, Tbc1d30, Tbc1d31, Tbc1d32, Tbx19, Tcf4, Tcf7, Tcn2, Tead1, Tead2, Tepsin, Tes, Tex11,
Tex38, Tex46, Tex56, Tff1, Tfpi, Tfpi2, Tg, Tgfb1, Tgfbr1, Tgif1, Tgif2, Tgm7, Thada, Thap1, Thap12, Thbs1, Thbs2, Tiam2, Timp4, Tinag, Tjp2, Tmc6, Tmco2, Tmem107, Tmem132a,
Tmem138, Tmem150a, Tmem181a, Tmem200a, Tmem207, Tmem255b, Tmem269, Tmem39b, Tmem43, Tmem51, Tmem94, Tmprss11d, Tmprss3, Tmsb10, Tmsb4x, Tmtc4, Tmub2, Tnfaip3, Tnfrsf11b, Tnfrsf8, Tnfsf10, Tnk2, Tpbg, Tpd52l1, Trappc14,
Trarg1, Trf, Trib1, Trim34a, Trim34b, Trmt44, Trp63, Trpm6, Trps1, Trpv3, Trpv6, Tsfm, Tsn, Ttc21a, Ttc3, Ttc36, Ttk, Ttll13, Ttll7, Tubb2b, Tubg2, Twist1, Ubac2, Ube2e2, Ube2t,
Ube2z, Ube3b, Ubl3, Uri1, Ush1c, Usp25, Usp30, Usp36, Usp54, Usp7, Vash2, Vcpkmt, Vgll4, Vnn1, Vps13d, Vwa3b, Vwa5a, Vwa7, Vwa8, Wbp1l, Wdfy1, Wdr33, Wdr59, Wrn, Wwtr1,
Xpc, Xpo1, Xrra1, Ydjc, Yipf6, Ylpm1, Ywhag, Zan, Zbtb20, Zbtb38, Zbtb7c, Zcwpw1, Zdhhc3, Zfand5, Zfhx3, Zfp112, Zfp128, Zfp141, Zfp248, Zfp263, Zfp273, Zfp335, Zfp358, Zfp36l1, Zfp386,
Zfp429, Zfp455, Zfp456, Zfp457, Zfp493, Zfp558, Zfp574, Zfp58, Zfp595, Zfp608, Zfp638, Zfp692, Zfp697, Zfp708, Zfp719, Zfp72, Zfp738, Zfp78, Zfp85, Zfp87, Zfp874a, Zfp874b, Zfp953, Zfta, Zfy1,
Zfy2, Zkscan16, Zkscan3, Zkscan4, Zmat1, Zmat3, Zng1, Zpr1, Zscan26, Zswim4

Transcription factor: Sox4 (SRY (sex determining region Y)-box 4)
